Phenotype: Labial melanotic macule
Species: Homo sapiens
Database: Human Phenotype Ontology gene annotations
Description: Flat, distinct, discolored area on the lip less than 1 cm wide not associated with a change in the thickness or texture.
Identifier: HP:0032454
Synonyms: Labial melanotic freckle
Parent terms: is a Abnormal lip pigmentation

Genes with this phenotype in their diseases (1):
- STK11 (serine/threonine kinase 11): Peutz-Jeghers syndrome (OMIM:175200, 13/13)
